Transcription factor: DMRTB1 (DMRT like family B with proline rich C-terminal 1)
Species: Homo sapiens
Database: ChEA3, Enrichr query co-occurrence library
Content: the 300 genes that most often appear with the factor in gene lists submitted for enrichment analysis

Co-occurring genes (297):
TINAGL1, CACNA1A, PLPPR3, NCOA3, PTP4A3, LPAR1, CHD6, S100G, LGALS12, CELSR1, HOOK1, FOXJ1, SULF2, DDR2, GBX2, VSIG2, LHX8, LRIG1, LOXL2, IGSF21, PXDN, ZIC2, HHAT, TRPM2, CDKN1A,
FZD9, CUX2, SERPINB8, HOOK2, FOS, MRTFA, SEMA6A, DDIT4, INSM1, AURKB, KIT, DLEC1, NNAT, BMP7, FOXD3, SOX2, BCL11B, SMIM29, GRIK3, RET, JPH3, NFIA, NR5A2, COL5A1, BHLHE40,
OTX2, SOAT2, MYCN, GATA3, ZBTB16, SALL3, NPPC, PROX1, PRKCQ, CREB3L1, ZIC3, IRX1, SHISA2, KIF26B, JUN, CXCR4, EBF3, RXRG, LEF1, SLC6A2, LGALSL, CADPS2, BTG2, LHFPL3, ZIC1,
COL18A1, PRDM1, MAEL, CPNE1, PAX7, FGFR1, OSER1, DPP6, COL9A3, CASZ1, AJAP1, SGK1, DUSP6, LAPTM5, SFRP2, GLIS1, POU3F1, EGR2, CACNA1B, RGS18, DUSP29, SOX9, SOX11, EGR1, CACNA1E,
RPRM, WNT7B, TNR, BDNF, THBS1, NPTX2, DPYSL2, WSCD1, KCNH1, CAMK2N1, TBX3, LINGO1, CDH4, EPHA8, KLHDC7A, SOX3, DLK1, MYC, TGFB2, OPRD1, MN1, AFAP1L2, PITX2, MELTF, CCND2,
ARID4A, PHLDA1, LHX1, PMAIP1, SYT6, TENT5C, PRDM16, DAB1, GLI2, ECEL1, FMO4, TRAF3, CYP26B1, MLF2, ETS1, OBSCN, SEMA5B, NAV1, CDH19, KCNG1, TENM4, PMEL, PLPP3, WNT4, SLC30A3,
NAV2, GREB1, PGF, DACH1, CCN1, RUNX1T1, GADD45G, EFNA5, PKDCC, GRM4, CTDSP2, NCOR2, KCNN3, RGS8, SYT13, CHN2, ZFHX3, CRABP1, FABP7, JARID2, MEIS2, ALX4, MAFB, ELAVL2, HEYL,
BARHL2, CXCL12, PCDHB16, COL1A1, ID2, MMP25, PHF21B, TCF7L2, ESRRG, CDKN1C, EFNB2, TESC, LAMC2, PREX1, CXCL10, KRT18, ROBO1, NR2F2, HEY2, EBF1, CADPS, SERPINE2, PLXNA2, INHBB, PTGER3,
LIN28A, KBTBD11, PPP1R1B, EGLN3, KCNK2, ALPL, ANK3, GFRA1, ERBB4, NFASC, COL3A1, LRRN2, COL11A1, CNTN1, PTPRU, RUNX3, CHEK2, LPL, ALDH1A2, NTN1, FOXA1, EFNA2, LMX1A, VSTM2L, ESPN,
CA4, KHSRP, WNT5A, ZIC5, ENPP2, SORCS3, DHX15, CD44, EYA2, PRKCSH, RORA, PTGS2, VAV3, CD2, SOX6, NTRK2, ALDH1A3, CCN2, CDH22, NEUROD1, RNF220, GPC3, IGFBP3, HIC1, C1QTNF1,
GNG4, KCNMA1, COL6A3, NR5A1, TBX15, DLGAP3, FHAD1, SOX5, FOXG1, CACNA2D3, RUNX1, CACNA1H, FGF1, PMEPA1, NGFR, RGS2, LHX2, GATA5, BMPR1B, ABCA1, RBP7, SORCS2, TMEM132C, RYR2, ISL1,
COL2A1, GFI1, EPHX1, ATF3, OLFM1, CCNA1, PAX5, DMRTA2, TACSTD2, MKI67, ANK1, PKNOX2, CADM1, FADS1, SFMBT2, ZEB2, POU3F2, RSPO1, HOXA5, FBLN2, GPX3, MEF2C
